Organism: Mus musculus
Source: MSigDB 2026.2.Mm, Reactome pathways

Members (5):
Rtkn, Rhpn1, Lin7b, Rhpn2, Rhoa

Gene list: REACTOME_RHO_GTPASES_ACTIVATE_RHOTEKIN_AND_RHOPHILINS
RHO GTPases Activate Rhotekin and Rhophilins
Exact source: R-MMU-5666185
